lymphatic vessel smooth muscle
Mus musculus, Alliance of Genome Resources curated wild-type expression

Identifier: EMAPA:36313
Parent terms: part of lymphatic vessel tunica media
Aspect: anatomical structure

Genes expressed here (2):
- Myh11 (myosin, heavy polypeptide 11, smooth muscle): (TS28, knock-in reporter) PMID:33356387
- Acta2 (actin alpha 2, smooth muscle, aorta): (TS28, immunohistochemistry) PMID:27464987
